# Laryngeal papillomatosis

Organism: Homo sapiens
Source: Enrichr library Rare Diseases AutoRIF ARCHS4 Predictions
Set type: genes associated with a disease
Resource: https://amp.pharm.mssm.edu/geneshot/

Genes (200):
FCER1G SOCS3 CTSH N4BP1 PRKCD WAS FGR TYROBP ZNFX1 BCL3 RHOG TLR8 TBXAS1 HLA-B PLEKHO2 CCR5 CTSZ SLAMF1 CXCL16 FERMT3 NINJ1 ADORA2A ZC3H12A GMIP HLA-A
CHST11 GPR84 ARRB2 VAV1 APOBR NAMPT NPL LGALS9 SLC15A3 PTPN6 ICAM1 OASL THEMIS2 TLR1 AMPD3 SLC2A6 RELT FCGRT OGFRL1 RNF149 ARAP1 TRIM25 TNFRSF14 TRAF1 CH507-9B2.1
ITGAX IFI30 MGAT1 MSC MAN2B1 LCP2 PTPN1 PARP12 HLA-DMB TICAM1 PSAP HCK MPEG1 GRN VASP CYTH1 MX2 ACSL1 SMAP2 NFKB1 TCIRG1 DOCK2 LILRA6 HLA-E CD68
PTPRE RASSF5 TLR2 PILRA IFIH1 CD274 C5AR1 TOM1 PARP14 IL1RN LACTB NCKAP1L C3AR1 LILRB4 NCF1B EFHD2 PFKFB3 STX11 PPM1M LCP1 CSK ADAM8 LILRB1 WIPF1 ADGRE2
PIK3AP1 MOB3C ARHGAP30 NOD2 DHX58 MYO9B GBP2 OAS1 PLEK CYBB STK40 LILRB2 SRC SIGLEC9 ELF4 CASP5 CLEC4E HLA-DPB1 LYN ITGAM LITAF TREM1 IL10RA EMILIN2 LAPTM5
PTAFR SIRPA TMEM127 CD53 SPI1 CD86 AQP9 OAS2 OGFR NCF1C PLAUR ADA2 RELB HCLS1 SQOR CYTH4 PIK3R5 CEBPB TAP1 CD48 FMNL1 CD40 IFNGR2 TNIP1 SLC43A2
CCR1 IRF1 MYO1G PIM3 UNC93B1 STAT6 NCF2 PLEKHO1 PTPRJ GPSM3 HELZ2 IL17RA EHD1 NADK ELL RPS6KA1 NFKB2 NCF1 TNFRSF1B LAP3 RNF19B CSF2RB CSF1R SIGLEC1 TSPAN33
SECTM1 PPP1R18 SUSD6 AP5B1 AOAH LSP1 CCRL2 LILRB3 SLAMF7 NFKBIE HLA-DRB1 IRF5 TNFAIP2 STXBP2 CTSS ALOX5 SBNO2 SOD2 OSCAR IRAK2 TNFAIP8 ADPRH FCGR2B TYMP GPR132
